# C9orf89

Organism: Homo sapiens
Source: miEAA, NPInter mature

microRNAs (4):
hsa-miR-376c-3p, hsa-miR-215-5p, hsa-miR-758-3p, hsa-miR-192-3p
